# dorsal vessel aortic cell fate commitment

Organism: Drosophila melanogaster
Source: Gene Ontology annotations
Aspect: biological process
Evidence codes: TAS traceable author statement

The commitment of dorsal vessel cardioblast cells to an aortic cell fate and their capacity to differentiate into aortic cells. An example of this process is found in Drosophila melanogaster.

Genes annotated directly (1):
- Ubx (Ultrabithorax): involved in, TAS PMID:12837580

Identifier: GO:0035052
Parent terms: is a cell fate commitment involved in pattern specification; is a cardiac cell fate commitment; part of embryonic heart tube anterior/posterior pattern specification
